Pathway: azathioprine pharmacodynamics pathway
Species: Rattus norvegicus
Database: Rat Genome Database Pathway Ontology annotations
Description: The pathway of azathioprine-target interaction and of the biochemical or physiological responses to drug. It is an immunosupressive drug that inhibits DNA synthesis. Genetic variations can cause differences in the response of the organism to the drug.
Identifier: PW:0002203
Parent terms: is a azathioprine drug pathway
Evidence codes: ISO sequence orthology

Genes annotated directly: ISO from SMPDB (47):
- Abcc4 (ATP binding cassette subfamily C member 4)
- Abcc5 (ATP binding cassette subfamily C member 5)
- Ada (adenosine deaminase)
- Adcy10 (adenylate cyclase 10)
- Adk (adenosine kinase)
- Adsl (adenylosuccinate lyase)
- Adss2 (adenylosuccinate synthase 2)
- Ak1 (adenylate kinase 1)
- Ampd1 (adenosine monophosphate deaminase 1)
- Aox1 (aldehyde oxidase 1)
- Aprt (adenine phosphoribosyl transferase)
- Atad1 (ATPase family, AAA domain containing 1)
- Atic (5-aminoimidazole-4-carboxamide ribonucleotide formyltransferase/IMP cyclohydrolase)
- Dguok (deoxyguanosine kinase)
- Entpd5 (ectonucleoside triphosphate diphosphohydrolase 5)
- Entpd8 (ectonucleoside triphosphate diphosphohydrolase 8)
- Gart (phosphoribosylglycinamide formyltransferase, phosphoribosylglycinamide synthetase, phosphoribosylaminoimidazole synthetase)
- Gda (guanine deaminase)
- Gmpr (guanosine monophosphate reductase)
- Gmps (guanosine monophosphate synthase)
- Gucy1a2 (guanylate cyclase 1 soluble subunit alpha 2)
- Gucy1b1 (guanylate cyclase 1 soluble subunit beta 1)
- Guk1 (guanylate kinase 1)
- Hprt1 (hypoxanthine phosphoribosyltransferase 1)
- Impdh1 (inosine monophosphate dehydrogenase 1)
- Itpa (inosine triphosphatase)
- Nme6 (NME/NM23 nucleoside diphosphate kinase 6)
- Nt5c2 (5'-nucleotidase, cytosolic II)
- Nudt2 (nudix hydrolase 2)
- Nudt5 (nudix hydrolase 5)
- Paics (phosphoribosylaminoimidazole carboxylase and phosphoribosylaminoimidazolesuccinocarboxamide synthase)
- Pde10a (phosphodiesterase 10A)
- Pde4d (phosphodiesterase 4D)
- Pfas (phosphoribosylformylglycinamidine synthase)
- Pnp (purine nucleoside phosphorylase)
- Ppat (phosphoribosyl pyrophosphate amidotransferase)
- Prps1l1 (phosphoribosyl pyrophosphate synthetase 1-like 1)
- Rac1 (Rac family small GTPase 1)
- Rrm1 (ribonucleotide reductase catalytic subunit M1)
- Rrm2 (ribonucleotide reductase regulatory subunit M2)
- Slc28a2 (solute carrier family 28 member 2)
- Slc28a3 (solute carrier family 28 member 3)
- Slc29a1 (solute carrier family 29 member 1)
- Slc29a2 (solute carrier family 29 member 2)
- Tpmt (thiopurine S-methyltransferase)
- Txn1 (thioredoxin 1)
- Xdh (xanthine dehydrogenase)
